Relations of Homo sapiens ZNF30 in curated interaction databases, through Pathway Commons

ZNF30 interacts with CLK2 (IntAct/BioGRID) [PMID 23602568]; CUL3 (BioGRID) [PMID 35563538]; MRFAP1L1 (BioGRID) [PMID 33961781]; RICTOR (BioGRID) [PMID 35973513]; SPAST (BioGRID) [PMID 33961781]; TRIM28 (IntAct/BioGRID) [PMID 28514442, 33961781].